microRNA set: retinoic acid-responsive element binding (GO:0044323)
Species: Homo sapiens
Database: miEAA, GO Annotations indirect mature

microRNAs (114):
- hsa-let-7b-5p
- hsa-miR-1233-5p
- hsa-miR-1237-5p
- hsa-miR-1249-5p
- hsa-miR-125a-5p
- hsa-miR-1273h-5p
- hsa-miR-128-3p
- hsa-miR-1321
- hsa-miR-138-5p
- hsa-miR-194-3p
- hsa-miR-197-3p
- hsa-miR-1976
- hsa-miR-218-5p
- hsa-miR-2681-5p
- hsa-miR-26b-5p
- hsa-miR-27a-3p
- hsa-miR-298
- hsa-miR-30b-3p
- hsa-miR-3127-3p
- hsa-miR-3158-5p
- hsa-miR-3173-3p
- hsa-miR-3180
- hsa-miR-3180-3p
- hsa-miR-3180-5p
- hsa-miR-3196
- hsa-miR-320e
- hsa-miR-328-5p
- hsa-miR-335-5p
- hsa-miR-346
- hsa-miR-3616-5p
- hsa-miR-3689a-3p
- hsa-miR-3689b-3p
- hsa-miR-3689c
- hsa-miR-3689d
- hsa-miR-3692-3p
- hsa-miR-3714
- hsa-miR-3925-3p
- hsa-miR-3940-3p
- hsa-miR-3960
- hsa-miR-412-3p
- hsa-miR-423-3p
- hsa-miR-4258
- hsa-miR-4271
- hsa-miR-4278
- hsa-miR-4418
- hsa-miR-4467
- hsa-miR-4488
- hsa-miR-4510
- hsa-miR-4524b-3p
- hsa-miR-4667-3p
- hsa-miR-4697-5p
- hsa-miR-4716-3p
- hsa-miR-4722-3p
- hsa-miR-4724-3p
- hsa-miR-4725-3p
- hsa-miR-4734
- hsa-miR-4739
- hsa-miR-4747-5p
- hsa-miR-4756-5p
- hsa-miR-4769-3p
- hsa-miR-4795-5p
- hsa-miR-484
- hsa-miR-486-3p
- hsa-miR-488-5p
- hsa-miR-5002-3p
- hsa-miR-509-3-5p
- hsa-miR-509-5p
- hsa-miR-515-5p
- hsa-miR-5196-5p
- hsa-miR-519e-5p
- hsa-miR-520a-5p
- hsa-miR-525-5p
- hsa-miR-573
- hsa-miR-574-3p
- hsa-miR-596
- hsa-miR-605-3p
- hsa-miR-6077
- hsa-miR-6083
- hsa-miR-6127
- hsa-miR-6129
- hsa-miR-6130
- hsa-miR-6133
- hsa-miR-615-3p
- hsa-miR-660-3p
- hsa-miR-6727-3p
- hsa-miR-6732-5p
- hsa-miR-6747-3p
- hsa-miR-6754-3p
- hsa-miR-6756-3p
- hsa-miR-6769a-3p
- hsa-miR-6778-5p
- hsa-miR-6779-5p
- hsa-miR-6780a-5p
- hsa-miR-6780b-5p
- hsa-miR-6782-3p
- hsa-miR-6783-5p
- hsa-miR-6794-5p
- hsa-miR-6797-5p
- hsa-miR-6799-5p
- hsa-miR-6805-5p
- hsa-miR-6808-5p
- hsa-miR-6816-5p
- hsa-miR-6817-5p
- hsa-miR-6851-5p
- hsa-miR-6885-5p
- hsa-miR-6891-5p
- hsa-miR-6893-5p
- hsa-miR-7106-5p
- hsa-miR-766-3p
- hsa-miR-7702
- hsa-miR-7854-3p
- hsa-miR-8072
- hsa-miR-92a-3p
- hsa-miR-940
